GO term: alcohol-forming very long-chain fatty acyl-CoA reductase (NADP+) activity
Species: Rattus norvegicus
Database: Gene Ontology annotations
Description: Catalysis of the reaction: a very long-chain fatty acyl-CoA + 2 NADPH + 2 H+ = a very long-chain primary fatty alcohol + 2 NADP+ + CoA.
Identifier: GO:0080019
Synonyms: fatty acyl CoA reductase (alcohol-forming) activity; fatty acyl-CoA reductase (alcohol-forming) activity
Parent terms: is a oxidoreductase activity, acting on the aldehyde or oxo group of donors, NAD or NADP as acceptor
Aspect: molecular function
Evidence codes: IBA biological aspect of ancestor; IEA electronic annotation; ISO sequence orthology

Genes annotated directly (2):
- Far1 (fatty acyl CoA reductase 1): enables, IEA; IBA; ISO
- Far2 (fatty acyl CoA reductase 2): enables, IEA; ISO
